Organism: Canis lupus familiaris
Source: Gene Ontology annotations
Aspect: biological process
Evidence codes: IEA electronic annotation

Genes annotated directly: involved in, IEA (4):
PTPRG, PTPN23, DUSP10, CORO1C

Further genes annotated to more specific terms (1):
- PTEN (phosphatase and tensin homolog)

GO term: negative regulation of epithelial cell migration
Any process that stops, prevents, or reduces the frequency, rate or extent of epithelial cell migration.
Identifier: GO:0010633
Parent terms: is a regulation of epithelial cell migration; is a negative regulation of cell migration; is a negative regulation of multicellular organismal process
Regulates: negatively regulates epithelial cell migration
Child terms with annotated genes: negative regulation of keratinocyte migration (1)
